Organism: Homo sapiens
Source: Harmonizome dataset DrugBank Drug Targets
Set type: drug
Association: protein-drug associations by manual literature curation
Measurement: association by literature curation

Genes (8):
B4GALT1 B4GALT2 B4GALT3 B4GALT4 NAGK NAGLU NAGPA RENBP

Gene list: N-Acetyl-D-glucosamine
The pyranose form of N-acetyl-D-glucosamine. (Chemical Entities of Biological Interest Ontology, CHEBI_506227)
Link: http://www.drugbank.ca/drugs/DB00141
